Dysfunctional T Cell Lung Human
Homo sapiens, Enrichr library CellMarker 2024

Set type: marker genes of a cell type
Resource: http://bio-bigdata.hrbmu.edu.cn/CellMarker/

Genes (9):
- TOX (thymocyte selection associated high mobility group box)
- TOX2 (TOX high mobility group box family member 2)
- HAVCR2 (hepatitis A virus cellular receptor 2)
- CTLA4 (cytotoxic T-lymphocyte associated protein 4)
- PDCD1 (programmed cell death 1)
- CD200 (CD200 molecule)
- TIGIT (T cell immunoreceptor with Ig and ITIM domains)
- LAG3 (lymphocyte activating 3)
- ENTPD1 (ectonucleoside triphosphate diphosphohydrolase 1)
